Disease: autoimmune disease, multisystem, infantile-onset, 3
Species: Homo sapiens
Database: GenCC gene-disease validity submissions
Identifier: MONDO:0957388

Genes (1):
- CBLB (Cbl proto-oncogene B): limited (autosomal recessive, Ambry Genetics); strong (autosomal recessive, Labcorp Genetics (formerly Invitae)) PMID:17938199 PMID:27276677; moderate (autosomal recessive, ClinGen) PMID:10646608 PMID:10646609
